Organism: Homo sapiens
Source: Harmonizome dataset DisGeNET Gene-Disease Associations
Set type: disease
Association: gene-disease associations curated from genetic association studies
Measurement: genetic association by data aggregation from genome-wide association and other genetic association studies

Genes (64):
- PTAFR (platelet activating factor receptor)
- ADAMTS3 (ADAM metallopeptidase with thrombospondin type 1 motif 3)
- BLTP1 (bridge-like lipid transfer protein family member 1)
- CEP55 (centrosomal protein 55)
- VEGFC (vascular endothelial growth factor C)
- PTPN11 (protein tyrosine phosphatase non-receptor type 11)
- LBR (lamin B receptor)
- KDR (kinase insert domain receptor)
- BRAF (B-Raf proto-oncogene, serine/threonine kinase)
- LRIT1 (leucine rich repeat, Ig-like and transmembrane domains 1)
- RAPSN (receptor associated protein of the synapse)
- WDR35 (WD repeat domain 35)
- TRIP11 (thyroid hormone receptor interactor 11)
- VEGFA (vascular endothelial growth factor A)
- CHRND (cholinergic receptor nicotinic delta subunit)
- PAM (peptidylglycine alpha-amidating monooxygenase)
- LZTR1 (leucine zipper like post translational regulator 1)
- MUSK (muscle associated receptor tyrosine kinase)
- TEK (TEK receptor tyrosine kinase)
- FAT4 (FAT atypical cadherin 4)
- MRAS (muscle RAS oncogene homolog)
- NUP88 (nucleoporin 88)
- PDPN (podoplanin)
- AKT1 (AKT serine/threonine kinase 1)
- PTEN (phosphatase and tensin homolog)
- RIT1 (Ras like without CAAX 1)
- IDH1 (isocitrate dehydrogenase (NADP(+)) 1)
- RAF1 (Raf-1 proto-oncogene, serine/threonine kinase)
- IL31RA (interleukin 31 receptor A)
- TGDS (TDP-glucose 4,6-dehydratase)
- DONSON (DNA replication fork stabilization factor DONSON)
- PTH1R (parathyroid hormone 1 receptor)
- SOS2 (SOS Ras/Rho guanine nucleotide exchange factor 2)
- COL2A1 (collagen type II alpha 1 chain)
- CHRNG (cholinergic receptor nicotinic gamma subunit)
- MCTP2 (multiple C2 and transmembrane domain containing 2)
- FLT4 (fms related receptor tyrosine kinase 4)
- RASA2 (RAS p21 protein activator 2)
- NRAS (NRAS proto-oncogene, GTPase)
- CCBE1 (collagen and calcium binding EGF domains 1)
- SHCBP1 (SHC binding and spindle associated 1)
- SRY (sex determining region Y)
- ESCO2 (establishment of sister chromatid cohesion N-acetyltransferase 2)
- NMNAT2 (nicotinamide nucleotide adenylyltransferase 2)
- MYOD1 (myogenic differentiation 1)
- RYR1 (ryanodine receptor 1)
- CD34 (CD34 molecule)
- IDH2 (isocitrate dehydrogenase (NADP(+)) 2)
- MAP2K1 (mitogen-activated protein kinase kinase 1)
- TRAF7 (TNF receptor associated factor 7)
- CHRNA1 (cholinergic receptor nicotinic alpha 1 subunit)
- NRP2 (neuropilin 2)
- SOS1 (SOS Ras/Rac guanine nucleotide exchange factor 1)
- RRAS (RAS related)
- IFT43 (intraflagellar transport 43)
- KAT6B (lysine acetyltransferase 6B)
- KRAS (KRas proto-oncogene, GTPase)
- A2ML1 (alpha-2-macroglobulin like 1)
- PDGFRB (platelet derived growth factor receptor beta)
- DOK7 (docking protein 7)
- PIK3CA (phosphatidylinositol-4,5-bisphosphate 3-kinase catalytic subunit alpha)
- COL18A1 (collagen type XVIII alpha 1 chain)
- SLC26A2 (solute carrier family 26 member 2)
- COX8A (cytochrome c oxidase subunit 8A)

Gene set: Lymphangioma
Link: https://www.disgenet.org/browser/0/1/0/C0024221
